# alanyl aminopeptidase activity

Organism: Homo sapiens
Source: Gene Ontology annotations
Aspect: molecular function
Evidence codes: EXP inferred from experiment; IEA electronic annotation

Catalysis of the release of an N-terminal amino acid, preferentially alanine, from a wide range of peptides, amides and arylamides.

Genes annotated directly (2):
- ANPEP (alanyl aminopeptidase, membrane): enables, EXP PMID:22932899; EXP PMID:6149934; EXP PMID:7576235; EXP PMID:8887485; 1 more
- NPEPPS (aminopeptidase puromycin sensitive): enables, IEA

Identifier: GO:0016285
Synonyms: cytosol alanyl aminopeptidase activity
Parent terms: is a aminopeptidase activity
